GO term: maturation of LSU-rRNA
Species: Dictyostelium discoideum
Database: Gene Ontology annotations
Description: Any process involved in the maturation of a precursor Large SubUnit (LSU) ribosomal RNA (rRNA) molecule into a mature LSU-rRNA molecule.
Identifier: GO:0000470
Parent terms: is a rRNA processing; part of ribosomal large subunit biogenesis
Child terms with annotated genes: maturation of LSU-rRNA from tricistronic rRNA transcript (SSU-rRNA, 5.8S rRNA, LSU-rRNA) (22)
Aspect: biological process
Evidence codes: IBA biological aspect of ancestor; IEA electronic annotation

Genes annotated directly (1):
- bxdc1 (brix domain-containing protein): involved in, IEA

Genes annotated directly: involved in, IBA (7):
- bxdc5 (brix domain-containing protein)
- DDB_G0272176 (las1-like protein)
- DDB_G0285489 (hypothetical protein)
- ddx55 (DEAD/DEAH box helicase)
- eIF6 (eukaryotic translation initiation factor 6)
- nol1 (NOL1/NOP2/Sun family protein)
- rpl7a (60S ribosomal protein L7a)

Further genes annotated to more specific terms (21):
DDB_G0270202, DDB_G0271724, DDB_G0272090, DDB_G0274505, DDB_G0276213, DDB_G0279835, DDB_G0281839, DDB_G0282901, DDB_G0283013, DDB_G0289415, DDB_G0290031, ddx18, fsjC, helA, mak16l, nol9, ppan, rpl35, rpl37, rpl7, wdr12
